Organism: Homo sapiens
Source: Harmonizome dataset DisGeNET Gene-Disease Associations
Set type: disease
Association: gene-disease associations curated from genetic association studies
Measurement: genetic association by data aggregation from genome-wide association and other genetic association studies

Genes (8):
HTR7 SLC6A3 CHRNA4 CHRNB2 POMC BHLHE41 NPSR1 IL1B

Gene set: Short Sleeper Syndrome
Link: https://www.disgenet.org/browser/0/1/0/C0751509
